Organism: Canis lupus familiaris
Source: Gene Ontology annotations
Aspect: biological process
Evidence codes: IBA biological aspect of ancestor; IEA electronic annotation; ISS sequence or structural similarity

Genes annotated directly (3):
- USP37 (ubiquitin specific peptidase 37): involved in, ISS; IBA; IEA
- CCND1 (cyclin D1): involved in, IBA; ISS
- MYC (MYC proto-oncogene, bHLH transcription factor): involved in, ISS

Genes annotated directly: involved in, IBA; IEA (7):
SPDYA, USP26, GPR132, CACUL1, CCNE1, LATS2, LATS1

Genes annotated directly: involved in, IEA (17):
A0A8I3N1C2, ACVR1B, CDK1, CDK2, CDK3, CDK4, CDK6, CDKN1B, E2F3, EIF4EBP1, HINFP, PIM2, PLK2, PLK3, POLE, RPS6KB1, TRIM71

Genes annotated directly: involved in, IBA (23):
- A0A8I3MVX6
- A0A8I3NMS6
- A0A8I3NZG6
- A0A8I3PB01
- A0A8I3PZN5
- CCNA1 (cyclin A1)
- CCNA2 (cyclin A2)
- CCNB1 (cyclin B1)
- CCNB2 (cyclin B2)
- CCNB3 (cyclin B3)
- CCND3 (cyclin D3)
- CCNE2 (cyclin E2)
- CCNF (cyclin F)
- CCNG1 (cyclin G1)
- CCNG2 (cyclin G2)
- CCNJ (cyclin J)
- CCNO (cyclin O)
- CCNP (cyclin P)
- FBXO43 (F-box protein 43)
- LOC102156800 (cyclin-I2)
- LOC119867150 (cyclin-J-like protein)
- LOC487020 (G2/mitotic-specific cyclin-B1-like)
- PPP6C (protein phosphatase 6 catalytic subunit)

GO term: G1/S transition of mitotic cell cycle
The mitotic cell cycle transition by which a cell in G1 commits to S phase. The process begins with the build up of G1 cyclin-dependent kinase (G1 CDK), resulting in the activation of transcription of G1 cyclins. The process ends with the positive feedback of the G1 cyclins on the G1 CDK which commits the cell to S phase, in which DNA replication is initiated.
Identifier: GO:0000082
Parent terms: is a mitotic cell cycle phase transition; is a cell cycle G1/S phase transition
